# 3-dehydrosphinganine reductase activity

Organism: Candida albicans SC5314
Source: Gene Ontology annotations
Aspect: molecular function
Evidence codes: IBA biological aspect of ancestor; IDA direct assay

Catalysis of the reaction: NADP+ + sphinganine = 3-dehydrosphinganine + H+ + NADPH.

Genes annotated directly (1):
- KSR1 (3-dehydrosphinganine reductase): enables, IDA PMID:16431155; IBA

Identifier: GO:0047560
Parent terms: is a oxidoreductase activity, acting on the CH-OH group of donors, NAD or NADP as acceptor
